Mitochondrial protein degradation
Rattus norvegicus, Reactome, Enrichment Map gene sets

Identifier: 10187167
Note: members projected from human orthologs

Genes (81):
Acot1 Aldh18a1 Mdh2 Atp5po Mrpl12 App Ogdh Atp5f1a Aldh2 Alas1 Hspa9 Ndufa13 Ndufa2 Ndufs3 Nadk2 Pccb Tfam Glud1 Mrps2 Atp5f1b mt-Atp6 Acot5 Cox5a Oxct1 Hmgcs2
Dbt Fech Cs Ndufs1 Aco2 Ssbp1 Ndufv1 Fh Afg3l2 Slc25a5 Mrps10 Pmpca Star Oxsm Acadsb Uqcrq Prkaca Iars2 Atp5mg mt-Co1 Bdh1 Mrpl32 Atp5pd Cox5b Acad8
Clpx Pdha1l1 Ndufv3 Atp5pf Ldhd Hsd17b10 Arg2 Acot3 Aldh1b1 Pdk1 Hadh Idh3a Eci1 Clpp Pdhb Lonp1 Dld Twnk Acat1 Me2 Acot2 Ech1 Idh2 Suclg2 Spg7
Uqcrc2 Shmt2 Atp5f1c Hspd1 Smdt1 Htra2
